# muscle tissue development

Organism: Mus musculus
Source: miEAA, miRPathDB GO Biological process mature

microRNAs (5):
- mmu-miR-135a-5p
- mmu-miR-135b-5p
- mmu-miR-142a-5p
- mmu-miR-2861
- mmu-miR-582-5p
